glycerol
Homo sapiens, DSigDB

Evidence: text mining of abstracts

Genes named with it (183):
- CYGB (cytoglobin): PMID 20511141, 23403152, 20702588, 20545858, 22564764, 22666287
- AQP3: PMID 21527251, 23614066, 23677388, 23902973, 23463292, 23463292
- CROT: PMID 23445305, 19931658, 23425349, 19808894, 19808894, 21251947
- PCNA: PMID 20450487, 24758083, 23791759, 20399211, 24177233, 22872577
- GGH (gamma-glutamyl hydrolase): PMID 21237212, 20403359, 20022776, 23531714, 19835876, 22093818
- SLC7A1: PMID 20307962, 22471596, 23640260, 21820825, 21406190, 20452121
- ASCL3: PMID 22673394, 21820825, 23149044, 21529910, 19733986, 23213463
- SGSM3: PMID 21637384, 23261427, 23712906, 24324463, 23028184, 20546911
- SLC2A4: PMID 23373822, 20332342, 21484150, 20412020, 21986708, 23092914
- DSC2: PMID 22339396, 24751022, 19900806, 20040150, 22371051, 21948456
- CNR1: PMID 21396980, 20727879, 23625705, 21326208, 21156413, 21185816
- LEPR: PMID 20450917, 20399211, 20399211, 22959515, 22341640, 23632631
- GINS1: PMID 24966827, 22236285, 23856048, 21277959, 23943061, 20519120
- KHSRP: PMID 24984520, 22370953, 23657116, 23881342, 23881342, 20075070
- PRDX2: PMID 22462894, 24098844, 21112191, 23514516, 22587114, 23551204
- PDX1: PMID 23303681, 21632026, 23358192, 23313103, 24709674, 22302690
- COX8C (cytochrome c oxidase subunit 8C): PMID 24988024, 22245882, 23130585, 21585335, 24597820, 22657530
- CYP2B6: PMID 24797890, 21560301, 21296663, 22036840, 21232584, 21704137
- HMOX1: PMID 21178334, 21511696, 21511696, 24385590, 20032114, 20032114
- TP53: PMID 24307567, 24189097, 20486847, 21178334, 22464689, 23925558
- HSPA4: PMID 21473849, 24309290, 24677278, 20023401, 24668959, 21145921
- RNASEH2A: PMID 21216290, 22580327, 20209442, 21350237, 21047949, 25001622
- SCN5A: PMID 23352097, 20537691, 23184170, 23110955, 22535901, 24305236
- FOXL2: PMID 21068205, 21862621, 20407010, 23810756, 22777679, 21505076
- CYCS: PMID 21801845, 21077593, 21077593, 21877718, 23113639, 24018341
- NUCB2: PMID 24627098, 22496284, 20424138, 20336671, 23064290, 21824444
- SIL1: PMID 21899001, 21844954, 22480106, 21822295, 21297653, 22401849
- GLUD2: PMID 21858787, 23801122, 23503313, 20854852, 22988299, 22883559
- IL10: PMID 21575604, 24094233, 20089301, 21988111, 22449377, 24385590
- REXO1L1P (REXO1 like 1, pseudogene): PMID 22067421, 21406190, 21818608, 21600397, 23553032, 24644381
- IRF6: PMID 24818919, 23727808, 21426922, 24024208, 22009369, 21936536
- TRAPPC9: PMID 19019058, 19948163, 23203635, 23415870, 22850592, 24013294
- CFB: PMID 24548221, 24037714, 24222222, 24061678, 21302549, 22314970
- LINC01194: PMID 24835917, 20049691, 24912990, 24164626, 22496284, 22444537
- GLO1: PMID 22505981, 19493264, 24302734, 24302734, 21310260, 21310260
- SHBG: PMID 23522077, 20420682, 24580824, 21084397, 22327707, 20012150
- SLC25A20: PMID 19830417, 23531832, 23633596, 21717785, 24733184, 23349955
- CXCR1: PMID 23529559, 22887955, 22753307, 22515339, 22644500, 23924376
- ALDH1L1: PMID 20948170, 20043170, 21569743, 22640729, 21246355, 24088521
- EPHB2: PMID 20127722, 23785126, 24351811, 24945345, 23576171, 23995352
- PGD: PMID 22978446, 24715530, 21969058, 23362264, 23762402, 24265455
- AQP8: PMID 23868847, 22415076, 19840149, 20149227, 20562895, 24286224
- FN1: PMID 20567886, 21626656, 22802342, 21275517, 22367247, 21401805
- F9: PMID 20347764, 23727808, 21980420, 22163899, 21336875, 21886682
- FGF21 (fibroblast growth factor 21): PMID 24011067, 23150685, 23150685, 23667629, 23667629, 22374972
- PPARG: PMID 24427946, 20495748, 19913508, 20124556, 19369048, 21460417
- HAVCR1: PMID 20404491, 22151908, 24745552, 20097871, 20097871, 23712891
- TWNK: PMID 24323643, 23256509, 24507335, 19653271, 23266031, 23453483
- LBR: PMID 22382294, 24151777, 22212185, 23835920, 22101037, 19953601
- HBB: PMID 22546010, 20578289, 23981473, 24600985, 24727610, 20221789
- UBL4A (ubiquitin like 4A): PMID 21077901, 21505804, 20075070, 24174216, 21969058, 23799073
- PDIA2: PMID 24217251, 20703381, 21259439, 24004500, 23974000, 20005930
- PRRT2: PMID 20655982, 20403359, 20332086, 20388733, 24806747, 19857560
- MAPK3 (mitogen-activated protein kinase 3): PMID 22509542, 20336671, 22427647, 21177758, 24945345, 23089915
- KRT6B: PMID 21866065, 20955234, 23811063, 23006557, 20189215, 20843536
- CPB1: PMID 21971436, 23347568, 23015642, 22447829, 21111771, 21434351
- CYREN: PMID 20153479, 21466929, 24587101, 23807254, 21317731, 21633608
- CSN2: PMID 22178491, 23768366, 23648855, 23171419, 20438836, 21352385
- SOD1 (superoxide dismutase 1): PMID 23572557, 22902726, 22353596, 22047502, 22919850, 20674388
- PVALB: PMID 21428320, 22546010, 23519555, 24291287, 23113639, 20684499
- DNER: PMID 20418089, 20586474, 21456208, 23646792, 23646780, 24734746
- HPD: PMID 20380800, 22691543, 21327888, 23453960, 24249578, 23085191
- OPTN: PMID 23279806, 20005232, 22798977, 21852749, 20576428, 24797784
- GCG: PMID 24355433, 24015698, 23064290, 23064290, 23064290, 20530733
- NR4A1: PMID 20472563, 23342015, 20505214, 20083153, 23480967, 23695211
- TNPO1: PMID 21656914, 21466929, 24355433, 22020074, 22020074, 21241387
- ACHE: PMID 24697082, 22075233, 20452121, 23124557, 23422511, 20823607
- TYRP1: PMID 22476444, 21610167, 21632026, 22777679, 20537698, 21040966
- CCNL2 (cyclin L2): PMID 24078702, 23330251, 23158025, 24780837, 24740604, 23924526
- ACKR5: PMID 24094233, 22496194, 22535284, 21504969, 24385590, 20032114
- AURKB: PMID 24278344, 20394956, 20702588, 23953972, 20573496, 20054684
- PC: PMID 20886007, 20097852, 20601068, 23224321, 23033959, 22539024
- ATP1B1: PMID 20064482, 20662772, 23271421, 21190600, 21205016, 21205016
- CBL: PMID 22259674, 22951290, 23373822, 21460417, 22645054, 23358192
- PHETA1: PMID 21295397, 20557361, 22796408, 22728395, 21340482, 21924607
- RHO: PMID 20042642, 24564459, 21118544, 23010727, 20954147, 22548045
- PCK1: PMID 23657116, 20124556, 20424138, 21068181, 21068181, 22723485
- MMVP1: PMID 22330894, 24634168, 22154563, 21147196, 24945349, 23463119
- ISYNA1: PMID 21558208, 23438417, 23306223, 21951599, 21835917, 22723485
- PTK2B: PMID 23963114, 21911043, 22877989, 20006364, 21484150, 22619562
- AOX1: PMID 24521445, 21259439, 20306187, 24493559, 24326738, 23138020
- NRG1: PMID 22038992, 25049963, 20580225, 23148243, 22174677, 23617823
- ISCU: PMID 24894647, 19962385, 24368842, 22561231, 23891880, 24577718
- DHFR: PMID 24730604, 21460417, 19942859, 21338323, 22982310, 22055504
- NLK: PMID 20345369, 24292254, 22913171, 23932173, 23400350, 20138924
- HSD17B6: PMID 24695310, 20432935, 19924483, 22491852, 20511141, 22792266
- PLXNA3: PMID 23321765, 23483917, 23063430, 23611005, 20361776, 23916855
- NDUFA5: PMID 22733684, 21960271, 24498063, 24839212, 20676633, 24429283
- SNRPB: PMID 20363620, 21708458, 23131654, 23306115, 22459328, 22836750
- ERBB2: PMID 23122861, 24339250, 21489803, 21538107, 20511247, 20511247
- BBS9: PMID 21649499, 20658148, 20549651, 21877718, 24228008, 22864585
- SLC25A16: PMID 23283350, 21796292, 23936792, 23907600, 20146518, 22964391
- ACSM3: PMID 23179103, 23702791, 22103184, 22890668, 24343050, 19815233
- HTR4 (5-hydroxytryptamine receptor 4): PMID 24376058, 24376058, 23999132, 20363622, 21418672, 21287166
- CYP21A2: PMID 22333211, 23539930, 24906927, 22308849, 20574914, 23142464
- BRD2: PMID 22425774, 22205630, 22509542, 22401849, 22341640, 24848710
- FAAH: PMID 23853040, 22042400, 24344917, 24642775, 23625705, 23625705
- MMP9 (matrix metallopeptidase 9): PMID 20353584, 24404587, 24404587, 23270704, 22426698, 22619562
- AQP1: PMID 23531819, 21527251, 21271497, 21271497, 23653381, 23510858
- MAPKAP1: PMID 24179221, 21274969, 24913425, 22301314, 23405276, 23803845
- IGFBP1: PMID 24085446, 23007983, 23007983, 23908160, 22541468, 24423298
- PNPLA3: PMID 20809228, 20153614, 20380800, 20102772, 23943061, 22916229
- CPA1: PMID 21280879, 24023781, 21803407, 22527943, 22274740, 22576114
- LIPE (lipase E, hormone sensitive type): PMID 24259533, 21426973, 21434305, 20708600, 22676486, 22075233
- USO1: PMID 20541292, 21704139, 20839794, 20888401, 21053944, 19859706
- CDT1: PMID 24926528, 23467740, 22087026, 23046656, 24231430, 24231430
- ATP8A2: PMID 20620046, 22018139, 20506321, 22994592, 23942147, 23399365
- EREG (epiregulin): PMID 23948860, 22341208, 23297187, 24229781, 21332829, 22662224
- KSR1: PMID 23453960, 22705378, 20636327, 21982462, 19902382, 19666811
- PTGS1: PMID 20488889, 20843536, 23867505, 20004207, 21489986, 21251947
- CYP17A1: PMID 20472563, 22999797, 20389168, 23992423, 24982889, 22564764
- LCN1 (lipocalin 1): PMID 21629751, 20709419, 21663990, 22484123, 24380275, 20707068
- EMCN: PMID 22699370, 23122861, 21104827, 19911202, 22735493, 20138924
- POMC: PMID 23814015, 23042945, 21629206, 21629206, 20633208, 23138111
- FEZF1 (FEZ family zinc finger 1): PMID 21751360, 23383895, 21466929, 21519600, 20564011, 24887281
- HSD11B1: PMID 24530763, 24446159, 21224289, 21434351, 24975214, 22211015
- ESR1: PMID 21182205, 22771390, 20032209, 21083942, 22114114, 21513797
- CYP2C8: PMID 21471540, 21471540, 24678481, 24797890, 24797890, 20946537
- PLIN1: PMID 21220757, 23470763, 23399566, 21426973, 21434305, 21989031
- LRSAM1: PMID 20832692, 23103694, 23736541, 21075169, 21062960, 23235149
- ALB: PMID 21303256, 24507335, 21635578, 20602410, 24600985, 21171712
- AGT: PMID 20236617, 24708239, 22743141, 22186415, 22119778, 23111829
- HK1: PMID 21269272, 19779479, 24442147, 21813651, 24228629, 23270704
- PNPLA2: PMID 21426973, 22662224, 21969372, 21673652, 22951290, 23302781
- TNF: PMID 22626598, 20889818, 23569097, 22290151, 20691471, 20432169
- IGF1: PMID 22541468, 20609519, 20203337, 20203337, 23665105, 24928206
- HERC2: PMID 25064916, 25064862, 25064917, 24617714, 21605500, 20577711
- GPD1: PMID 23673487, 24498063, 21944208, 20492645, 23503313, 20430884
- DECR1: PMID 20511141, 22126376, 24839212, 22639090, 20499228, 23497367
- TNFSF11: PMID 20718242, 20499542, 23528252, 19915939, 19915939, 22828241
- SELL: PMID 24446246, 24692100, 24991655, 22092336, 24644046, 21041668
- PALS2: PMID 22807097, 21632026, 20537519, 22447829, 23178164, 19822634
- GPX1: PMID 21406190, 20189215, 23422511, 24927285, 23553032, 24060056
- JUP (junction plakoglobin): PMID 23026450, 21322544, 21734021, 22237291, 21921115, 23072425
- CASP3: PMID 22326587, 22829687, 22829687, 20172600, 19946756, 23259004
- HSD3B1: PMID 23992423, 23110691, 23303681, 22330050, 23200686, 23259004
- INS: PMID 23329474, 21056684, 22902821, 24523934, 20407709, 20102772
- LEP: PMID 20057374, 23161763, 21227945, 20450917, 20399211, 22959515
- GJA1: PMID 21311398, 21311398, 24337345, 24249578, 24032419, 23270704
- DLD: PMID 23567525, 23631124, 24409690, 22706944, 20472739, 20026072
- DDR2: PMID 19906816, 23151357, 20669373, 19681157, 19681157, 23517167
- AQP10: PMID 23677388, 24334538, 23382902, 23382902, 21457357, 24305238
- GCK: PMID 20828143, 21335941, 22213075, 22353596, 22203099, 23454545
- DGAT1: PMID 24934589, 23928653, 22886471, 20195824, 20195824, 22748069
- FSHR (follicle stimulating hormone receptor): PMID 24758083, 22564764, 23467740, 24713829, 22500393, 23358192
- PSMA7: PMID 22189541, 22022836, 20922383, 23651632, 24402176, 22092936
- BCL2: PMID 23463292, 19946756, 23064251, 24680861, 20486847, 23336516
- CSH1: PMID 22126376, 22311330, 20024663, 20378343, 21971947, 23989965
- EGF: PMID 21168403, 22100171, 23395667, 21999365, 24644286, 19714445
- NR5A1: PMID 21972921, 23964715, 20188825, 22927073, 22927073, 20601698
- SREBF1: PMID 23880316, 24099771, 24060217, 21039998, 23603006, 23762402
- ABCA1: PMID 20641030, 23612707, 21468987, 23758973, 23161019, 22977090
- MC2R: PMID 23590401, 22447829, 23178164, 21111771, 21396343, 21557029
- LYZ: PMID 22344587, 19906826, 22964391, 22239802, 20683008, 22341208
- IL6: PMID 21736830, 22980651, 21687689, 22683730, 24024208, 20823453
- RGS6: PMID 22610694, 21852117, 23638657, 20134246, 23456608, 20824484
- PHB1 (prohibitin 1): PMID 23428814, 22286712, 23454805, 21906371, 24477383, 25079994
- VEGFA: PMID 23680780, 23213463, 24803527, 24474173, 23817135, 24328340
- NDUFAB1: PMID 21719083, 23279521, 24600141, 24333607, 21719085, 24117058
- PRSS3: PMID 22439774, 22846901, 22846061, 19774659, 20462406, 21886682
- HLA-DMA: PMID 24564751, 21115311, 24731850, 20654608, 23648028, 23399209
- AKR1B1: PMID 22618959, 21852749, 19626321, 24078128, 20947342, 21538997
- NR3C1: PMID 20075416, 23443720, 21557029, 24511146, 24585984, 23672767
- CYLD: PMID 23836721, 21597142, 21790125, 22103204, 20133870, 24955446
- ALDH1B1: PMID 24788379, 23542629, 23297067, 21186120, 20354759, 24841211
- LDHA: PMID 22072138, 24037714, 21967709, 24206765, 21577072, 22056262
- CBS: PMID 20869237, 24209984, 23239259, 24533625, 23516483, 20828848
- LPL: PMID 24530399, 22872467, 23943061, 23597845, 23475957, 22237291
- STAR (steroidogenic acute regulatory protein): PMID 23522077, 19862501, 24053410, 22649361, 22281086, 22145415
- GK: PMID 23692650, 23576390, 24209984, 21536471, 21550976, 21178128
- REG3A: PMID 20499542, 21097905, 20583302, 21292332, 24294577, 21731639
- MPO: PMID 20954984, 21877718, 21058976, 22980651, 23808022, 20733248
- DAG1: PMID 23639020, 24500104, 21256792, 24950064, 20729341, 20554061
- CYP11A1: PMID 22471796, 21503109, 19897027, 23656912, 21899001, 23042945
- NPDC1: PMID 24105263, 24320143, 21322544, 20491656, 20491656, 21232789
- HSD11B2: PMID 23590401, 22333211, 24842676, 23137853, 21094146, 21296122
- AQP7 (aquaporin 7): PMID 21691092, 23782838, 23415870, 23415870, 20463097, 21130427
- MTR: PMID 21545328, 22815277, 23205807, 23921703, 24436892, 21330049
- IGLL3P: PMID 20858913, 20416935, 22430997, 23793807, 24272368, 23036931
- WDTC1: PMID 21187682, 21040475, 23121660, 21813651, 20653671, 20962914
- GP6: PMID 24998893, 22951290, 23302781, 23302781, 20519120, 22083551
- DES: PMID 21432778, 23247115, 25037344, 20817860, 20696536, 23722327
- SCARB1: PMID 23959011, 21111771, 24552399, 22112501, 21427060, 23133512
